# Guanylate cyclases (GUCY)

Organism: Homo sapiens
Source: HGNC gene groups

Guanylate cyclase ( EC 4.6.1.2, also known as guanylyl cyclase, guanyl cyclase, or GC) is a lyase enzyme.

Transmembrane guanylate cyclases (GUCY2) (7):
NPR1, GUCY2EP, GUCY2GP, GUCY2F, GUCY2D, NPR2, GUCY2C

Soluble guanylate cyclases (GUCY1) (4):
GUCY1A1, GUCY1A2, GUCY1B1, GUCY1B2

Identifier: HGNC group 819
Child terms with annotated genes: Transmembrane guanylate cyclases (GUCY2) (7); Soluble guanylate cyclases (GUCY1) (4)
